positive regulation of synaptic transmission, cholinergic
Xenopus tropicalis, Gene Ontology annotations

Any process that activates, maintains or increases the frequency, rate or extent of cholinergic synaptic transmission, the process of communication from a neuron to another neuron across a synapse using the neurotransmitter acetylcholine.

Identifier: GO:0032224
Synonyms: up regulation of synaptic transmission, cholinergic; up-regulation of synaptic transmission, cholinergic; upregulation of synaptic transmission, cholinergic
Parent terms: is a regulation of synaptic transmission, cholinergic; is a positive regulation of synaptic transmission
Regulates: positively regulates synaptic transmission, cholinergic
Aspect: biological process
Evidence codes: IBA biological aspect of ancestor

Genes annotated directly (1):
- nalcn (sodium leak channel, non selective): involved in, IBA
